Organism: Homo sapiens
Source: DisGeNET, all sources
Class: Disease or Syndrome

Score below 0.1, mostly text-mined (42):
KCNQ1 KCNH2 SCN5A RYR2 ANK2 SCN1A POPDC1 ADCYAP1 AGTR1 BMP2 CACNA1C ESRRG F2 GJA1 HRC IDS KCNC4 KCNE1 MC5R PITX2 S100A1 SCN1B SCN10A SLC8A1 TBX5
KCNE2 STX6 BET1 TRDN KCNQ1OT1 KCNE4 HSPB7 RANGRF FAM20C POPDC2 FSD1 FSD1L TANGO2 CAVIN1 LRRC10 MIR130A MIR19B1

Disease: Adverse Event Associated with Cardiac Arrhythmia
UMLS: C1560249
